Organism: Caenorhabditis elegans
Source: Gene Ontology annotations
Aspect: cellular component
Evidence codes: NAS non-traceable author statement

Genes annotated directly (3):
- mpz-1 (PDZ domain-containing protein): part of, NAS PMID:20207731
- daf-18: part of, NAS PMID:20207731
- arr-1 (Beta-arrestin arr-1): part of, NAS PMID:20207731

GO term: protein phosphatase inhibitor complex
A protein-containing complex that inhibits protein phosphatase activity by directly binding to a protein phosphatase.
Identifier: GO:0062049
Parent terms: is a protein-containing complex
